Organism: Homo sapiens
Source: miEAA, HMDD precursor

microRNAs (17):
hsa-let-7i, hsa-mir-122, hsa-mir-126, hsa-mir-130a, hsa-mir-145, hsa-mir-148a, hsa-mir-19a, hsa-mir-210, hsa-mir-22, hsa-mir-223, hsa-mir-330, hsa-mir-335, hsa-mir-33a, hsa-mir-340, hsa-mir-4429, hsa-mir-487b, hsa-mir-93

microRNA set: Acute Ischemic Stroke
